Disease: Skin/Hair/Eye Pigmentation, Variation In, 1
Species: Homo sapiens
Database: Rat Genome Database disease ontology annotations
Identifier: DOID:9000752
Synonyms: BEY2; BROWN EYE COLOR 2; EYCL3; EYE COLOR 3; EYE COLOR, BLUE/NONBLUE; EYE COLOR, BROWN/BLUE
Parent terms: is a pigmentation disease; is a Skin Abnormalities
Evidence codes: IAGP association of genotype and phenotype

Genes annotated directly (3):
- HERC2 (HECT and RLD domain containing E3 ubiquitin protein ligase 2): IAGP from ClinVar; IAGP from OMIM; IAGP from ClinVar PMID:25741868
- IRF4 (interferon regulatory factor 4): IAGP from ClinVar PMID:25741868
- OCA2 (OCA2 melanosomal transmembrane protein): IAGP from OMIM; IAGP from ClinVar PMID:10649493; IAGP from ClinVar PMID:10671067; 17 more
